GO0090162 establishment of epithelial cell polarity
Homo sapiens, miEAA, miRWalk GO mature

microRNAs (18):
hsa-miR-103a-3p, hsa-miR-125a-5p, hsa-miR-128-3p, hsa-miR-132-3p, hsa-miR-181a-5p, hsa-miR-192-5p, hsa-miR-193b-3p, hsa-miR-215-5p, hsa-miR-26b-5p, hsa-miR-30a-5p, hsa-miR-320a-3p, hsa-miR-335-5p, hsa-miR-34a-5p, hsa-miR-423-3p, hsa-miR-483-3p, hsa-miR-766-3p, hsa-miR-9-5p, hsa-miR-93-3p
